Compound: nu6102
Species: Homo sapiens
Database: DSigDB
Evidence: Therapeutic Target Database

Inhibitor (5):
CDK2, CDK4, CHEK1, GSK3B, PDPK1
